pulmonary valve morphogenesis
Homo sapiens, Harmonizome dataset GO Biological Process Annotations 2015

The process in which the structure of the pulmonary valve is generated and organized. (Gene Ontology, GO_0003184)

Link: http://amigo.geneontology.org/amigo/term/GO:0003184
Set type: biological process

Genes (7):
STRA6, NOTCH1, HEY2, JAG1, NOTCH2, HEY1, HEYL
